Organism: Homo sapiens
Source: miEAA, miRBase Seed family mature

microRNAs (1):
hsa-miR-4477b

microRNA set: UUAAGGA
